Transcription factor: FOXS1 (forkhead box S1)
Species: Homo sapiens
Database: ChEA3 tissue library, hematopoietic
Content: genes co-expressed with the factor in samples of this tissue

Co-expressed genes (300):
SPARC, CDC42EP5, MYL9, EFEMP1, CCN1, KRTAP1-5, LIMS2, LUM, COL1A1, CRYAB, ITGA11, LMOD1, BOK, FLG, NNMT, CALD1, SLC22A3, PPIC, POSTN, CCN2, NUAK1, SPOCK1, IGFBP7, FOXD1, THBS2,
ANKRD1, CAVIN1, COL4A1, KRTAP1-1, COL12A1, INS-IGF2, DCN, TPM2, LURAP1L, FSTL1, C5orf46, OLFML3, CTHRC1, PCSK7, DSTN, FGF7, C11orf87, PRSS23, LOX, EFEMP2, SERPINH1, COL4A2, BGN, PTX3, TREH,
RP11-47A17.2, FNDC1, PDGFRL, NTF6G, RP11-378I6.2, KB-1410C5.1, BOD1P2, IGFBP3, USP17L12, RP11-218C23.1, APLN, RP11-776A13.2, USP17L19, OR2T7, ELL2P4, RTL1, ACTA2, AMOTL2, POM121L8P, TSPY15P, AC114812.5, BTN1A1, RP1-43O17.1, RP11-719K4.7, HSPB2-C11orf52,
SULF1, OR5BQ1P, CDY3P, OR5H2, HRCT1, FGF14, AC255093.1, AE000660.21, RP11-342A23.1, OR4C48P, EXT1, RP11-402P6.2, RP11-286B5.1, AC013467.1, RP11-583F24.3, HOXC10, E2F4P1, RASIP1, CTD-2533K21.3, GSTA11P, TPM1, KRT34, CRIM1, CDH11, OR2AI1P,
FHL2, CUX2P1, CTB-161M19.2, RP1-203C2.4, CLDN24, EPAS1, COPZ2, COL5A1, COL5A2, RP11-89B16.2, LRIG3, NAT2, GATA6, TAGLN, COL1A2, GRIN3B, CDH5, PDGFRB, CEMIP, OR7E161P, PPP1R3C, PDLIM4, ELN, PARVA, SNX7,
EDIL3, IRX2-DT, SLC25A20P1, CNTNAP3P2, EVA1A, IL26, C11orf96, ADAM12, GPX8, VEGFC, RP11-314N2.2, RP11-601H16.1, HOXD1, STC2, OR56A4, MRPL35P4, SOX18, NRG1, RP11-143E21.1, TRNP1, PCDHGA11, INHBA, CTD-2105E13.6, PXDC1, COL5A3,
TBX18, RPTN, COL3A1, OR5BA1P, ADAMTS1, FN1, FIBIN, IQCJ-SCHIP1, FST, RP11-468E2.2, FAP, HOXC9, COL16A1, AMIGO2, FATE1, AC108059.4, EXTL1, FBXL7, SALL1P1, GRXCR2, APOBEC3AP1, RCC2P5, GNG12, ADIRF, PRDX1,
CCM2L, ESM1, LTBP2, FNDC4, AC004159.1, CYP26A1, PEA15, ISLR, DDTL, CTC-260F20.3, THY1, ATP5F1AP2, C1R, TMEM47, RBM43P1, SPATA31D5P, CAVIN3, MYADML2, HYAL2, SERPINE1, DKK3, CAV1, H1-9P, LMO7, REXO1L2P,
ITGBL1, PDCD5P1, CASKIN1, LDLRAD2, AC007064.22, CTBP2P3, SPSB1, RETNLB, ITGB5, IFITM10, MXRA8, TNFRSF12A, ACAN, EXOC3L1, GAS6, ARMS2, RP11-392A14.9, CCDC80, MFAP5, DACT1, PENK, CLIC4, FOXA2, HPCA, CYB5R3,
B3GNT3, LOXL2, ZNF3, HMGB4, TSHZ3, ARSJ, TMC5, PALLD, HSPG2, RAB23, CBARP, CHCHD3P1, GLIS2, AC004066.2, NGF, KRT8P35, MFGE8, IGF2, SIX2, LRRC38, GBP1P1, CD151, TP53I11, KLF17P1, CIMIP2B,
TSPAN9, PRAC2, IGFBP6, BDNF, ARMCX2, PCGF2, ANXA2, RCN1, NTM, ITGAV, MOGAT2, PCDH18, COL11A1, TRPC4, ERRFI1, SDC2, FKBP10, SERPINE2, LL22NC03-123E1.5, RP11-440D17.6, ATP6V1C2, ANTXR1, RPL17-C18orf32, MXRA7, C19orf48P,
LAMB2, RP11-107P7.6, RNASEK-C17orf49, ITGB1, NTN4, MMP14, SCARF2, SLC1A1, DKKL1P1, MRGPRF, LRRC32, DDR2, SERTAD4, SORBS3, HTRA1, OPCML, PABPC5, TWIST2, SOD1P2, VASN, OR10T1P, ADAMTS7, RGMB, PRRX2, CTD-3222D19.2
